Structure: adult brain subperineurial glial cell
Species: Drosophila melanogaster
Database: Alliance of Genome Resources curated wild-type expression
Description: Glial cell of the subperineurial glial sheath in the adult brain. These cells are fairly uniform in morphology across the brain, having a large, square and thin shape, giving them a sheet-like appearance (Awasaki et al., 2008, Kremer et al., 2017). Some also have circular protrusions that cap neuronal cell bodies not fully enclosed by cell body glia (Kremer et al., 2017).
Identifier: FBbt:00100507
Synonyms: adult brain SPG; adult brain subperineurial surface associated glial cell
Parent terms: is a CNS subperineurial glial cell; is a adult subperineurial glial cell; is a adult brain surface glial cell
Child terms with annotated genes: adult optic lobe subperineurial glial cell (3)

Genes expressed here (15):
- apt (apontic): (adult stage, in situ reporter) PMID:25426014
- CG3036 (uncharacterized protein): (adult stage, in situ reporter) PMID:25426014
- CG8036 (uncharacterized protein): (adult stage, in situ reporter) PMID:25426014
- Gli (Gliotactin): (adult stage, in situ reporter) PMID:22351615
- hry (hairy): (adult stage, immunohistochemistry) PMID:25426014
- Indy (I'm not dead yet): (adult stage, in situ reporter) PMID:25426014
- Inx2 (Innexin 2): (adult stage, in situ reporter) PMID:25426014
- Mdr65 (Multi drug resistance 65): (adult stage, in situ reporter) PMID:28133822
- MFS14 (Major Facilitator Superfamily Transporter 14): (adult stage, in situ reporter) PMID:25426014
- moody (moody): (adult stage, in situ reporter) PMID:29726932; (adult stage, immunohistochemistry) PMID:25426014; 1 more
- Ntan1 (N-terminal amidohydrolase 1): (adult stage, in situ reporter) PMID:29726932
- Oatp58Dc (Organic anion transporting polypeptide 58Dc): (adult stage, immunohistochemistry) PMID:23804204
- Oda (Ornithine decarboxylase antizyme): (adult stage, in situ reporter) PMID:25426014
- spin (spinster): (adult stage, in situ reporter) PMID:23325253
- Tsp42Ed (Tetraspanin 42Ed): (adult stage, in situ reporter) PMID:25426014
